glutathione synthetase deficiency
Homo sapiens, Rat Genome Database disease ontology annotations

An amino acid metabolic disorder characterized by the lack of glutathione production.

Identifier: DOID:0080699
Synonyms: deficiency of glutathione synthase; deficiency of glutathione synthetase; GSSD; INHERITED GLUTATHIONE SYNTHETASE DEFICIENCY; pyroglutamic acidemia; pyroglutamic aciduria
Parent terms: is a amino acid metabolic disorder
Child terms with annotated genes: glutathione synthetase deficiency with 5-oxoprolinuria (1); congenital nonspherocytic hemolytic anemia 6 (1)
Evidence codes: EXP inferred from experiment; IAGP association of genotype and phenotype

Genes annotated directly (1):
- GSS (glutathione synthetase): EXP from CTD; IAGP from ClinVar; IAGP from ClinVar PMID:10369661; 9 more
